Organism: Rattus norvegicus
Source: Gene Ontology annotations
Aspect: biological process
Evidence codes: IBA biological aspect of ancestor; IEA electronic annotation; IMP mutant phenotype; ISO sequence orthology; ISS sequence or structural similarity

Genes annotated directly (4):
- Dsg4 (desmoglein 4): involved in, IMP PMID:33995349
- Msn (moesin): involved in, ISO
- Stk10 (serine/threonine kinase 10): involved in, ISS; IBA; ISO
- Gcsam (germinal center-associated, signaling and motility): involved in, IEA

Further genes annotated to more specific terms (72):
- Ccl4 (C-C motif chemokine ligand 4)
- Madcam1 (mucosal vascular addressin cell adhesion molecule 1)
- Oxsr1 (oxidative stress responsive kinase 1)
- Adam17 (ADAM metallopeptidase domain 17)
- Wnt5a (Wnt family member 5A)
- Lgals5 (galectin 5)
- Ccl7 (C-C motif chemokine ligand 7)
- Ptgdr2 (prostaglandin D2 receptor 2)
- Med23 (mediator complex subunit 23)
- Fadd (Fas associated via death domain)
- Cxcl12 (C-X-C motif chemokine ligand 12)
- Cd69 (Cd69 molecule)
- Adam8 (ADAM metallopeptidase domain 8)
- Spnl1 (sialophorin like 1)
- Cxcl10 (C-X-C motif chemokine ligand 10)
- Apod (apolipoprotein D)
- Klre1 (killer cell lectin like receptor E1)
- Spnl2 (sialophorin like 2)
- Abl2 (ABL proto-oncogene 2, non-receptor tyrosine kinase)
- Adtrp (androgen-dependent TFPI-regulating protein)
- Ccr2 (C-C motif chemokine receptor 2)
- Padi2 (peptidyl arginine deiminase 2)
- Klrk1 (killer cell lectin like receptor K1)
- Dock8 (dedicator of cytokinesis 8)
- Pycard (PYD and CARD domain containing)
- Selenok (selenoprotein K)
- Wasl (WASP like actin nucleation promoting factor)
- Tnfsf14 (TNF superfamily member 14)
- Spn (sialophorin)
- Itgb3 (integrin subunit beta 3)
- Stk39 (serine threonine kinase 39)
- Ptk2b (protein tyrosine kinase 2 beta)
- App (amyloid beta precursor protein)
- Ccl21 (C-C motif chemokine ligand 21)
- P4hb (prolyl 4-hydroxylase subunit beta)
- Cd99l2 (CD99 molecule-like 2)
- Aif1 (allograft inflammatory factor 1)
- Cxcl14 (C-X-C motif chemokine ligand 14)
- Ecm1 (extracellular matrix protein 1)
- Ccr6 (C-C motif chemokine receptor 6)
- Ccl27 (C-C motif chemokine ligand 27)
- Ripor2 (RHO family interacting cell polarization regulator 2)
- Mia3 (MIA SH3 domain ER export factor 3)
- Cd200 (Cd200 molecule)
- Akt1 (AKT serine/threonine kinase 1)
- Slc8b1 (solute carrier family 8 member B1)
- Ccl20 (C-C motif chemokine ligand 20)
- Ccl2 (C-C motif chemokine ligand 2)
- Aire (autoimmune regulator)
- Il4 (interleukin 4)
- Rhoa (ras homolog family member A)
- Abl1 (ABL proto-oncogene 1, non-receptor tyrosine kinase)
- Jam2 (junctional adhesion molecule 2)
- Tnfrsf14 (TNF receptor superfamily member 14)
- Tmem102 (transmembrane protein 102)
- Cxcl13 (C-X-C motif chemokine ligand 13)
- Ascl2 (achaete-scute family bHLH transcription factor 2)
- Ccl5 (C-C motif chemokine ligand 5)
- Spns2 (SPNS lysolipid transporter 2, sphingosine-1-phosphate)
- Xcl1 (X-C motif chemokine ligand 1)
- Crkl (CRK like proto-oncogene, adaptor protein)
- Gpr15lg (G protein-coupled receptor 15 ligand)
- Nedd9 (neural precursor cell expressed, developmentally down-regulated 9)
- Cd200r1 (CD200 receptor 1)
- Ccl3 (C-C motif chemokine ligand 3)
- Lrch1 (leucine rich repeats and calponin homology domain containing 1)
- Wnk1 (WNK lysine deficient protein kinase 1)
- Ripk3 (receptor-interacting serine-threonine kinase 3)
- Il27ra (interleukin 27 receptor subunit alpha)
- Adam10 (ADAM metallopeptidase domain 10)
- Crk (CRK proto-oncogene, adaptor protein)
- Itga4 (integrin subunit alpha 4)

GO term: regulation of lymphocyte migration
Any process that modulates the frequency, rate or extent of lymphocyte migration.
Identifier: GO:2000401
Parent terms: is a regulation of mononuclear cell migration
Regulates: regulates lymphocyte migration
Child terms with annotated genes: regulation of lymphocyte chemotaxis (27); negative regulation of lymphocyte migration (16); positive regulation of lymphocyte migration (46); regulation of T cell migration (53)
